Organism: Homo sapiens
Source: Enrichr library DisGeNET
Set type: genes associated with a disease
Resource: https://www.disgenet.org

Genes (97):
ABL1, AKT1, ASXL1, ATN1, BCR, BMP6, CALR, CD177, CD34, CDK2, CDKN2A, CHI3L1, CSF2, CSF3, CSF3R, CXCL12, CXCL8, CXCR2, CXCR4, DAPK1, DERL1, EPO, ETV6, EZH2, FGF2,
FLT1, FN1, FXYD5, GABPA, GATA1, GFI1B, HMGA2, HP, HPGD, IFNG, IL1A, IL1B, JAK1, JAK2, KIT, KRT7, LAMC2, LINC01152, LITAF, LOX, MMP8, MPL, MVD, MYB, NBEAL2,
NCOR2, NFE2, NFE2L2, NPPB, NR3C1, PAEP, PAFAH1B1, PDGFRB, PRB1, PRSS27, PTH, PTHLH, PTPN4, RARB, RARS1, RPS14, RUNX1, SCLY, SCT, SELP, SF3B1, SH2B3, SLCO2A1, SOAT1, SOCS1,
SPARC, SRC, SRSF2, STAT3, STAT5A, STAT5B, TAC1, TAL1, TBXAS1, TET2, TGFB1, THBS1, THBS2, THPO, THY1, TNFRSF11B, TP53, TPO, VEGFA, VPS45, YWHAE, ZMYM2

Set: Myelofibrosis
